Organism: Xenopus tropicalis
Source: Gene Ontology annotations
Aspect: biological process
Evidence codes: IBA biological aspect of ancestor; ISS sequence or structural similarity

Genes annotated directly (2):
- insig1 (insulin induced gene 1): involved in, IBA
- insig2 (insulin induced gene 2): acts upstream of or within, ISS | involved in, IBA

GO term: SREBP-SCAP complex retention in endoplasmic reticulum
Any process in which the SREBP-SCAP complex is maintained in the endoplasmic reticulum and prevented from moving elsewhere. The SREBP-SCAP complex is formed by the association of sterol regulatory element binding protein (SREBP) and SREBP-cleavage-activating protein (SCAP). In the absence of sterols, the SREBP-SCAP complex is packaged into COPII vesicles and travels to the Golgi apparatus to be processed. In the presence of sterols, the complex binds ER-resident proteins such as INSIG, which retain the complex in the ER.
Identifier: GO:0036316
Parent terms: is a maintenance of protein localization in endoplasmic reticulum; is a negative regulation of SREBP signaling pathway; part of cellular response to sterol
